# Lymphoblastoid BTO:0000773 X126.126 HM29.GM12878

Organism: Homo sapiens
Source: Enrichr library ProteomicsDB 2020
Set type: proteins with high abundance in a cell line or tissue by mass spectrometry
Resource: https://www.proteomicsdb.org/

Genes (638):
AAGAB, AAK1, AAMP, AARS2, ABCC1, ABCC4, ACAD8, ACADS, ACBD5, ACBD6, ACTR1B, ADAR, ADAT1, AGPAT5, AGTPBP1, AHDC1, AIDA, AKAP11, AKAP8L, ALDH16A1, ALG13, ALKBH4, AMPD3, ANKRD44, AP1S2,
AP2S1, AP5Z1, APOB, APOBEC3G, APOC2, APOC3, APOL3, APPL1, ARFGAP3, ARHGAP17, ARHGAP39, ARHGEF2, ARID3A, ARL3, ARMC1, ARMC6, ARMC8, ARMCX3, ATP13A1, ATP5ME, ATPAF1, ATPAF2, AUP1, B3GAT3, BAG5,
BARD1, BAX, BCL10, BCOR, BDH2, BIN3, BLOC1S1, BLOC1S3, BLTP3B, BMS1, BRAP, BRD4, BRD9, BTBD16, BTLA, BYSL, C18ORF21, C1orf167, C4orf36, CADM1, CARD11, CARM1, CASC3, CASP7, CASZ1,
CBFA2T2, CBLL1, CCDC22, CCM2, CCND2, CD180, CD19, CD22, CD2BP2, CD46, CD99, CDC45, CDIPT, CDK13, CDK7, CDKAL1, CDKN1A, CDKN2C, CENATAC, CENPC, CEP135, CEP85, CEP89, CEPT1, CHD2,
CHD8, CHFR, CHID1, CHMP1A, CHMP1B, CHMP3, CHUK, CIAO1, CIB1, CIC, CLASP1, CLCNKB, CLDND1, CLIP2, CLK3, CLN6, CLPB, CLPP, CNOT8, COG5, COMMD3, COMMD4, COMMD7, COPG2, CORO7,
COX18, CP, CPSF2, CPT2, CR2, CRYM, CSK, CSPP1, CSTF1, CSTF3, CTBP1, CUL2, CUL4A, CWF19L2, CYB5R2, CYBB, CYSTM1, CYTIP, DBR1, DCAF8, DCK, DCTN2, DDHD1, DDX23, DDX27,
DDX3Y, DDX42, DDX60, DENND1C, DHRS7B, DHTKD1, DIMT1, DIP2B, DLGAP4, DNAJA3, DNAJC2, DNAJC30, DNAJC7, DNM3, DOCK2, DPM1, DR1, DRAP1, DRG2, DSN1, DUS2, EAF1, EBNA1BP2, EEFSEC, EGLN1,
EIF2AK4, EIF2B1, EIF3A, ELAC2, ELOA, ELP2, ELP3, EML2, ENOPH1, EPC1, ERAP1, ERCC3, ERG28, ERI3, ESF1, ETV6, EVI5, EXOG, EXOSC6, F2, F9, FAAP100, FADD, FAF1, FAM111B,
FAM184A, FANCD2, FBXO11, FBXO4, FCER1G, FERRY3, FIBP, FKBPL, FRG1, FUT8, GAR1, GAS6, GATAD2A, GATB, GC, GCA, GEMIN4, GEMIN5, GET4, GGA3, GHITM, GIMAP6, GLMN, GNAI3, GNL3,
GNPDA2, GOLPH3L, GPX1, GRAP, GSTM2, GTF2A1, GTF2E1, GTF2IRD1, GTPBP6, HAGH, HAUS7, HDDC2, HEATR1, HEATR3, HIBCH, HLA-DOB, HMGN5, HNF1B, HOMER2, HPS3, HPX, HSD17B8, HSH2D, HUWE1, IBTK,
IFIH1, IFIT2, IGF2, IK, IKZF2, IKZF3, IL3RA, INIP, INPP5B, INTS10, INTS7, IPO9, IRF3, IRF5, IRF7, IRF8, IRGQ, ITGB1BP1, ITGB7, ITGB8, ITIH1, ITIH2, ITSN2, IVD, JADE2,
JUNB, KBTBD8, KCNAB2, KDM6A, KIF2A, KIFAP3, LARP6, LARP7, LAT2, LATS1, LCMT1, LEMD2, LILRB1, LIMK1, LMTK2, LNPEP, LRBA, LRCH1, LRCH3, LRRC40, LSM12, LSM14B, LYST, MACO1, MAEA,
MALT1, MAN1A2, MANSC1, MAP2K3, MARCHF6, MARS2, MASTL, MBD2, MCOLN2, MED1, MED17, MED24, MED28, MED8, MEMO1, METTL15, METTL3, MIER1, MIS12, MKNK2, MPG, MPI, MPV17, MRFAP1, MRPL11,
MRPL18, MRPL19, MRPL20, MRPL3, MRPL38, MRPL46, MRPL57, MRPS2, MRPS21, MRPS23, MRPS27, MRTO4, MSH3, MT-ND2, MTMR6, MVD, MYO1E, NAA15, NAA30, NAPG, NCAPG, NCAPG2, NCBP2, NCF1C, NCK1,
NCKAP1L, NCOR1, NDE1, NDEL1, NDUFAF1, NDUFAF3, NDUFAF4, NDUFS1, NDUFS4, NEDD1, NEDD9, NEMF, NFKB2, NFKBIA, NIFK, NMRAL1, NNT, NOL10, NRF1, NRM, NTPCR, NUBP1, NUBP2, NUDT16, NUDT9,
NUP205, NUP50, NXT1, OAS3, OGFR, OR1M1, ORAI1, OSBPL11, OSBPL8, OVCA2, OXSR1, PAK1IP1, PALS2, PARP2, PAXIP1, PDCD11, PDCD2L, PDE7A, PDHA1, PDK3, PDS5B, PDXP, PEX11B, PHF10, PHF12,
PHF14, PHF21A, PHIP, PIAS1, PIGO, PIGS, PIGU, PIK3AP1, PIK3CD, PIK3R4, PITRM1, PKD2, PLEKHM2, PLXNA2, PML, POLA1, POLB, POLD4, POLG2, POLI, POLR2C, POLR2F, POLR2G, POLR2H, POLR2L,
POP1, POU2AF1, PPFIBP2, PPIH, PPP1R7, PPP3CB, PPP4R3A, PPP5C, PPP6R3, PREX1, PRKCD, PRP4K, PRPF31, PRPF39, PSMD12, PSMD4, PSME4, PTEN, PTER, PTPN23, PTPN9, PTPRCAP, PUDP, PURA, QRSL1,
RAB13, RAB4B, RABAC1, RABEPK, RABGAP1L, RAD21, RAD9A, RANBP3, RAP1GDS1, RASA2, RBCK1, RBM12, RBM17, RBM25, RBM34, RBM42, RBMXL1, REPS1, REST, RFC3, RFC4, RFC5, RFT1, RGL2, RING1,
RNASEH2B, RNF213, RNF214, RNF25, RNF40, RPS19BP1, RPS6KB2, RTKN, RWDD4, SAE1, SAMD9, SCAMP3, SCO2, SEC14L1, SEC16A, SEC23IP, SEC63, SENP1, SENP6, SERPINA3, SETD3, SF3B3, SFXN2, SGF29, SIK2,
SIPA1, SIRT5, SKIC3, SLAIN2, SLAMF7, SLC16A10, SLC16A3, SLC25A19, SLC25A22, SLC35B2, SLC38A1, SLC38A5, SLC4A7, SLC75A1, SLC7A1, SMC1A, SMC6, SMCHD1, SMU1, SNX14, SNX16, SNX2, SNX20, SNX8, SORL1,
SP3, SPAG5, SPAG7, SPG11, SPTLC2, SREBF2, SRP54, SRPK1, ST6GAL1, STAG1, STARD13, STAT5A, STAT6, SUGP1, SUGT1, SUN1, SYMPK, SYNRG, TACC1, TAF8, TAMM41, TAX1BP1, TBC1D10A, TBC1D17, TBC1D22A,
TBC1D9B, TBL1XR1, TBX3, TFCP2, THOP1, THUMPD1, TIFA, TIMM44, TIMM8B, TIPRL, TLE3, TLR7, TM7SF2, TMA16, TMC8, TMEM160, TMEM167B, TMEM208, TMEM209, TMEM214, TMEM38B, TMEM9B, TMUB1, TNFAIP3, TNFRSF8,
TNFSF11, TNFSF9, TNRC18, TNRC6C, TOMM5, TOR1AIP1, TP53RK, TPCN1, TRABD, TRANK1, TRAPPC2L, TRAPPC6B, TRAPPC8, TRERF1, TSLIG2, TSLIG3A, TSPAN33, TSPYL3, TSR1, TTC1, TTC21B, TTC27, TTC39A, TTI1, TXNL4A,
UBA6, UBE2Q1, UBE2R2, UBN1, UBXN1, UGGT1, USP15, USP24, USP36, USP40, USP47, USP48, VGLL4, VHL, VPS13C, VPS16, VPS25, VPS36, VPS4B, VRK3, VTA1, WAS, WBP2, WDR24, WDR46,
WDR91, WWP1, XPNPEP1, XRN2, YTHDC2, ZBTB2, ZC3H13, ZC3H7A, ZC3H7B, ZCCHC8, ZCCHC9, ZNF132, ZNF460
